iModulon: TPP iModulon
Species: Staphylococcus aureus USA300
Database: iModulonDB, dataset staph_precise165
Regulator: TPP
Function: AA/Nucleotide Metabolism
Category: regulatory
Overlap with the known regulon: precision 100%, recall 100%
Method: independent component analysis of an RNA expression compendium
Expression variance explained: 0.49%

Member genes:
- USA300HOU_RS05355: cobalt ABC transporter permease [Inorganic ion transport and metabolism]
- ykoD (USA300HOU_RS05360): ABC transporter ATP-binding protein [Inorganic ion transport and metabolism]
- ykoE (USA300HOU_RS05365): thiamine ABC transporter permease [Function unknown]
- thiE (USA300HOU_RS11295): thiamine phosphate synthase [Coenzyme transport and metabolism]
- thiM (USA300HOU_RS11300): hydroxyethylthiazole kinase [Coenzyme transport and metabolism]
- thiD (USA300HOU_RS11305): bifunctional hydroxymethylpyrimidine kinase/phosphomethylpyrimidine kinase [Coenzyme transport and metabolism]
- tenA (USA300HOU_RS11310): thiaminase II [Transcription]
